# P6.pa

Organism: Caenorhabditis elegans
Source: Alliance of Genome Resources curated wild-type expression

cell, anterior daughter of P6.p

Genes expressed here (34):
- alx-1 (Apoptosis-linked gene 2-interacting protein X 1): (Nematoda Life Stage, in situ reporter) PMID:16236769
- apx-1 (Anterior pharynx in excess protein 1;Delta-like protein;EGF-like domain-containing protein): (Nematoda Life Stage, in situ reporter) PMID:14960273
- cdf-1 (Cation diffusion facilitator family protein 1;Zinc transporter 1): (Nematoda Life Stage, in situ reporter) PMID:12015965
- cki-2 (Cyclin-dependent kinase inhibitor domain-containing protein): (Nematoda Life Stage, in situ reporter) PMID:19597327
- cwn-2 (Protein Wnt-2): (Nematoda Life Stage, in situ reporter) PMID:16930586
- daf-12 (Nuclear hormone receptor HR3;Nuclear hormone receptor family member daf-12): (Nematoda Life Stage, in situ reporter) PMID:10859169
- ddb-1 (DNA damage-binding protein 1): (Nematoda Life Stage, in situ reporter) PMID:17145765
- dre-1 (F-box domain-containing protein;F-box protein dre-1): (Nematoda Life Stage, in situ reporter) PMID:17336909
- dsl-1 (Delta-like protein dsl-1): (Nematoda Life Stage, in situ reporter) PMID:14960273
- ect-2 (Protein ECT2): (Nematoda Life Stage, in situ reporter) PMID:16170304
- egl-17 (uncharacterized protein): (Nematoda Life Stage, in situ reporter) PMID:14752159; (Nematoda Life Stage, in situ reporter) PMID:12710960
- egl-18 (Putative transcription factor egl-18): (Nematoda Life Stage, in situ reporter) PMID:14975731; (Nematoda Life Stage, in situ reporter) PMID:12399309
- egl-20 (Protein Wnt): (Nematoda Life Stage, in situ reporter) PMID:16930586
- eor-1 (C2H2-type domain-containing protein;Zinc finger protein): (Nematoda Life Stage, in situ reporter) PMID:12130541
- eor-2 (EOR-2): (Nematoda Life Stage, in situ reporter) PMID:12130541
- eps-8 (SAM domain-containing protein;SH3 domain-containing protein): (Nematoda Life Stage, in situ reporter) PMID:16688213; (Nematoda Life Stage, immunohistochemistry) PMID:16688213
- hst-2 (Heparan sulfate 2-O-sulfotransferase hst-2): (Nematoda Life Stage, in situ reporter) PMID:15671174
- lag-2 (Protein lag-2): (Nematoda Life Stage, in situ reporter) PMID:14960273; (Nematoda Life Stage, in situ reporter) PMID:21596897
- let-23 (Receptor tyrosine-protein kinase let-23;receptor protein-tyrosine kinase): (Nematoda Life Stage, in situ reporter) PMID:32053105
- let-765 (Protein strawberry notch homolog): (Nematoda Life Stage, in situ reporter) PMID:20230814
- lin-12 (lin-12/Notch intracellular domain): (Nematoda Life Stage, in situ reporter) PMID:8647389
- lin-25 (Protein lin-25): (Nematoda Life Stage, immunohistochemistry) PMID:9806929
- lin-36 (Protein lin-36): (Nematoda Life Stage, in situ reporter) PMID:10393123
- lin-44 (Abnormal cell lineage protein 44): (L3 larva Ce, RNA in situ) PMID:30700527
- mom-2 (Protein mom-2): (Nematoda Life Stage, in situ reporter) PMID:16930586
- nlp-26 (Neuropeptide-Like Protein): (L3 larva Ce, in situ reporter) PMID:32439759; (L2 larva Ce, in situ reporter) PMID:32439759
- plx-1 (Sema domain-containing protein): (Nematoda Life Stage, in situ reporter) PMID:11959816; (Nematoda Life Stage, in situ reporter) PMID:15936335
- sel-2 (Putative neurobeachin homolog): (Nematoda Life Stage, in situ reporter) PMID:17215302
- smp-1 (Sema domain-containing protein;Semaphorin-1A): (Nematoda Life Stage, in situ reporter) PMID:15936335
- sur-2 (Mediator of RNA polymerase II transcription subunit 23): (Nematoda Life Stage, in situ reporter) PMID:7557379
- syg-2 (Nephrin;Synaptogenesis protein syg-2): (Nematoda Life Stage, in situ reporter) PMID:15035988
- vang-1 (Vang-like protein): (Nematoda Life Stage, in situ reporter) PMID:18724937
- vav-1 (Protein vav;Protein vav-1): (Nematoda Life Stage, in situ reporter) PMID:16239437
- ZK795.3 (Brix domain-containing protein ZK795.3): (Nematoda Life Stage, in situ reporter) PMID:15877817

Identifier: WBbt:0006987
Parent terms: is a post-embryonic cell
